Disease: hearing loss, autosomal recessive 123
Species: Homo sapiens
Database: GenCC gene-disease validity submissions
Identifier: MONDO:0958277

Genes (1):
- STX4 (syntaxin 4): moderate (autosomal recessive, PanelApp Australia) PMID:36355422
